root endodermis, root (part 3 of 4)
Oryza sativa, Plant Cell Marker DataBase

Plant Ontology: PO:0005059
Tissue: root

Markers, scrna-seq evidence, continued:
LOC_Os04g42270, LOC_Os04g42340, LOC_Os04g42340.1, LOC_Os04g42370, LOC_Os04g42380, LOC_Os04g42540, LOC_Os04g42580, LOC_Os04g42620, LOC_Os04g42760, LOC_Os04g42770, LOC_Os04g42870, LOC_Os04g42910, LOC_Os04g42920, LOC_Os04g42930, LOC_Os04g42940, LOC_Os04g43040, LOC_Os04g43160, LOC_Os04g43164, LOC_Os04g43220, LOC_Os04g43420, LOC_Os04g43534, LOC_Os04g43800, LOC_Os04g43824, LOC_Os04g44300, LOC_Os04g44320,
LOC_Os04g44400, LOC_Os04g44470, LOC_Os04g44500, LOC_Os04g44590, LOC_Os04g44600, LOC_Os04g44650, LOC_Os04g44800, LOC_Os04g44810, LOC_Os04g44820, LOC_Os04g44830, LOC_Os04g44910, LOC_Os04g44980, LOC_Os04g45070, LOC_Os04g45090, LOC_Os04g45140, LOC_Os04g45270, LOC_Os04g45280, LOC_Os04g45470, LOC_Os04g45490, LOC_Os04g45580, LOC_Os04g45600, LOC_Os04g45690, LOC_Os04g45720, LOC_Os04g45730, LOC_Os04g45900,
LOC_Os04g45990, LOC_Os04g46010, LOC_Os04g46020, LOC_Os04g46100, LOC_Os04g46280, LOC_Os04g46310, LOC_Os04g46380, LOC_Os04g46400, LOC_Os04g46440, LOC_Os04g46620, LOC_Os04g46660, LOC_Os04g46700, LOC_Os04g46750, LOC_Os04g46830, LOC_Os04g46880, LOC_Os04g46920, LOC_Os04g46980, LOC_Os04g46990, LOC_Os04g47120, LOC_Os04g47260, LOC_Os04g47380, LOC_Os04g47410, LOC_Os04g47420, LOC_Os04g47520, LOC_Os04g47580,
LOC_Os04g47690, LOC_Os04g47720, LOC_Os04g47780, LOC_Os04g47970, LOC_Os04g47990, LOC_Os04g48060, LOC_Os04g48070, LOC_Os04g48230, LOC_Os04g48270, LOC_Os04g48310, LOC_Os04g48710, LOC_Os04g48730, LOC_Os04g48750, LOC_Os04g48770, LOC_Os04g48820, LOC_Os04g48840, LOC_Os04g48880, LOC_Os04g48940, LOC_Os04g49130, LOC_Os04g49249.1, LOC_Os04g49360, LOC_Os04g49370, LOC_Os04g49410, LOC_Os04g49424, LOC_Os04g49450,
LOC_Os04g49530, LOC_Os04g49540, LOC_Os04g49550, LOC_Os04g49560, LOC_Os04g49620, LOC_Os04g49680, LOC_Os04g49748, LOC_Os04g49954, LOC_Os04g49980, LOC_Os04g50110, LOC_Os04g50216, LOC_Os04g50660, LOC_Os04g50700.1, LOC_Os04g50890, LOC_Os04g50950, LOC_Os04g50970, LOC_Os04g50990, LOC_Os04g51050, LOC_Os04g51140, LOC_Os04g51166, LOC_Os04g51172, LOC_Os04g51240, LOC_Os04g51270, LOC_Os04g51280, LOC_Os04g51300,
LOC_Os04g51320, LOC_Os04g51340, LOC_Os04g51380, LOC_Os04g51400, LOC_Os04g51460, LOC_Os04g51480, LOC_Os04g51630, LOC_Os04g52040, LOC_Os04g52100, LOC_Os04g52130, LOC_Os04g52140, LOC_Os04g52180, LOC_Os04g52260, LOC_Os04g52270, LOC_Os04g52330, LOC_Os04g52361, LOC_Os04g52380, LOC_Os04g52400, LOC_Os04g52500, LOC_Os04g52504, LOC_Os04g52530, LOC_Os04g52570, LOC_Os04g52590, LOC_Os04g52690, LOC_Os04g52750,
LOC_Os04g52760, LOC_Os04g52770, LOC_Os04g52800, LOC_Os04g52850, LOC_Os04g52960, LOC_Os04g53050, LOC_Os04g53230, LOC_Os04g53350, LOC_Os04g53440, LOC_Os04g53450, LOC_Os04g53530, LOC_Os04g53550, LOC_Os04g53620, LOC_Os04g53760, LOC_Os04g53770, LOC_Os04g53820, LOC_Os04g53950, LOC_Os04g53994, LOC_Os04g54410, LOC_Os04g54430, LOC_Os04g54620.1, LOC_Os04g54630, LOC_Os04g54810, LOC_Os04g54870, LOC_Os04g54930,
LOC_Os04g54940, LOC_Os04g55060, LOC_Os04g55159, LOC_Os04g55260, LOC_Os04g55500, LOC_Os04g55650, LOC_Os04g55660, LOC_Os04g55930, LOC_Os04g56070, LOC_Os04g56180, LOC_Os04g56309, LOC_Os04g56400, LOC_Os04g56440, LOC_Os04g56470, LOC_Os04g56520, LOC_Os04g56646, LOC_Os04g56670, LOC_Os04g56720, LOC_Os04g56730, LOC_Os04g56760, LOC_Os04g56939, LOC_Os04g56970, LOC_Os04g57010, LOC_Os04g57020, LOC_Os04g57140,
LOC_Os04g57150, LOC_Os04g57190, LOC_Os04g57200, LOC_Os04g57220, LOC_Os04g57310, LOC_Os04g57330, LOC_Os04g57400, LOC_Os04g57420, LOC_Os04g57500, LOC_Os04g57550, LOC_Os04g57560, LOC_Os04g57590, LOC_Os04g57650, LOC_Os04g57780, LOC_Os04g57790, LOC_Os04g57900, LOC_Os04g57930, LOC_Os04g58020, LOC_Os04g58055, LOC_Os04g58110, LOC_Os04g58180, LOC_Os04g58200, LOC_Os04g58280, LOC_Os04g58330, LOC_Os04g58550,
LOC_Os04g58580, LOC_Os04g58640, LOC_Os04g58710, LOC_Os04g58730, LOC_Os04g58760, LOC_Os04g58800.1, LOC_Os04g58830, LOC_Os04g58840, LOC_Os04g58860, LOC_Os04g58860.1, LOC_Os04g58900, LOC_Os04g58990, LOC_Os04g59040, LOC_Os04g59330, LOC_Os04g59480, LOC_Os04g59494, LOC_Os04g59560, LOC_Os04g59580, LOC_Os04g59610, LOC_Os04g59624, LOC_Os05g01040, LOC_Os05g01050, LOC_Os05g01110, LOC_Os05g01230, LOC_Os05g01262,
LOC_Os05g01270, LOC_Os05g01310, LOC_Os05g01350, LOC_Os05g01380, LOC_Os05g01450, LOC_Os05g01480, LOC_Os05g01560, LOC_Os05g01590, LOC_Os05g01700, LOC_Os05g01710, LOC_Os05g01750, LOC_Os05g01799, LOC_Os05g01940, LOC_Os05g01950, LOC_Os05g01970, LOC_Os05g01994, LOC_Os05g02010, LOC_Os05g02060, LOC_Os05g02070, LOC_Os05g02130, LOC_Os05g02200, LOC_Os05g02240, LOC_Os05g02250, LOC_Os05g02260, LOC_Os05g02310,
LOC_Os05g02410, LOC_Os05g02490, LOC_Os05g02520, LOC_Os05g02530, LOC_Os05g02690, LOC_Os05g02740, LOC_Os05g02820, LOC_Os05g02880, LOC_Os05g02970, LOC_Os05g03030, LOC_Os05g03070, LOC_Os05g03140, LOC_Os05g03150, LOC_Os05g03480, LOC_Os05g03490, LOC_Os05g03540, LOC_Os05g03740, LOC_Os05g03750, LOC_Os05g03760, LOC_Os05g03780, LOC_Os05g03820, LOC_Os05g03910, LOC_Os05g03934, LOC_Os05g03960, LOC_Os05g04380,
LOC_Os05g04510, LOC_Os05g04520, LOC_Os05g04530, LOC_Os05g04550, LOC_Os05g04630, LOC_Os05g04650, LOC_Os05g04680, LOC_Os05g04940, LOC_Os05g05150, LOC_Os05g05220, LOC_Os05g05240, LOC_Os05g05300, LOC_Os05g05320, LOC_Os05g05346, LOC_Os05g05470, LOC_Os05g05480, LOC_Os05g05560, LOC_Os05g05600, LOC_Os05g05740, LOC_Os05g05830, LOC_Os05g05840, LOC_Os05g06260, LOC_Os05g06290, LOC_Os05g06310, LOC_Os05g06330,
LOC_Os05g06350, LOC_Os05g06360, LOC_Os05g06430, LOC_Os05g06450, LOC_Os05g06460, LOC_Os05g06490, LOC_Os05g06500, LOC_Os05g06660, LOC_Os05g06750, LOC_Os05g06760, LOC_Os05g06770, LOC_Os05g06980, LOC_Os05g07030, LOC_Os05g07060, LOC_Os05g07120, LOC_Os05g07210, LOC_Os05g07260, LOC_Os05g07632, LOC_Os05g07640, LOC_Os05g07670, LOC_Os05g07700, LOC_Os05g07730, LOC_Os05g07860, LOC_Os05g07940, LOC_Os05g07950,
LOC_Os05g07980, LOC_Os05g08360, LOC_Os05g08370, LOC_Os05g08414.1, LOC_Os05g08420, LOC_Os05g08450, LOC_Os05g08730, LOC_Os05g08900, LOC_Os05g08930, LOC_Os05g09280, LOC_Os05g09400, LOC_Os05g09440, LOC_Os05g09490, LOC_Os05g09650, LOC_Os05g09728, LOC_Os05g10210, LOC_Os05g10414, LOC_Os05g10570, LOC_Os05g10740, LOC_Os05g10770, LOC_Os05g10810, LOC_Os05g10840, LOC_Os05g10930, LOC_Os05g11010, LOC_Os05g11120,
LOC_Os05g11550, LOC_Os05g11560, LOC_Os05g11710, LOC_Os05g11780, LOC_Os05g11840, LOC_Os05g11990, LOC_Os05g12140, LOC_Os05g12260, LOC_Os05g12481, LOC_Os05g12490, LOC_Os05g13370, LOC_Os05g13620, LOC_Os05g13790, LOC_Os05g13810, LOC_Os05g13904, LOC_Os05g13940, LOC_Os05g13950, LOC_Os05g14010, LOC_Os05g14180, LOC_Os05g14300, LOC_Os05g14310, LOC_Os05g14590, LOC_Os05g14860, LOC_Os05g14880, LOC_Os05g15230,
LOC_Os05g15360, LOC_Os05g15370, LOC_Os05g15520, LOC_Os05g16054, LOC_Os05g16250, LOC_Os05g16274, LOC_Os05g16630, LOC_Os05g16660, LOC_Os05g18950, LOC_Os05g19150, LOC_Os05g19370, LOC_Os05g19954, LOC_Os05g20050, LOC_Os05g20304, LOC_Os05g22614, LOC_Os05g22870, LOC_Os05g22930, LOC_Os05g22940, LOC_Os05g22970, LOC_Os05g23130, LOC_Os05g23393, LOC_Os05g23600, LOC_Os05g23620, LOC_Os05g23700, LOC_Os05g23720,
LOC_Os05g23740, LOC_Os05g23840, LOC_Os05g23860, LOC_Os05g24010, LOC_Os05g24601, LOC_Os05g24780, LOC_Os05g24970, LOC_Os05g25194, LOC_Os05g25320, LOC_Os05g25400, LOC_Os05g25850, LOC_Os05g26630, LOC_Os05g26954, LOC_Os05g27100, LOC_Os05g27110, LOC_Os05g27660, LOC_Os05g27730, LOC_Os05g27780, LOC_Os05g27940, LOC_Os05g27950, LOC_Os05g27960, LOC_Os05g28010, LOC_Os05g28190, LOC_Os05g28200, LOC_Os05g28280,
LOC_Os05g28290, LOC_Os05g28370, LOC_Os05g28510, LOC_Os05g28630, LOC_Os05g28750, LOC_Os05g28940, LOC_Os05g28960, LOC_Os05g29010, LOC_Os05g29020, LOC_Os05g29760, LOC_Os05g29810, LOC_Os05g29860, LOC_Os05g29880, LOC_Os05g29900, LOC_Os05g29920, LOC_Os05g29974, LOC_Os05g30030, LOC_Os05g30140, LOC_Os05g30240, LOC_Os05g30350, LOC_Os05g30420, LOC_Os05g30500, LOC_Os05g30510, LOC_Os05g30530, LOC_Os05g30740,
LOC_Os05g30750, LOC_Os05g30800, LOC_Os05g30810, LOC_Os05g30860, LOC_Os05g31000, LOC_Os05g31140, LOC_Os05g31290, LOC_Os05g31470, LOC_Os05g31780, LOC_Os05g32110, LOC_Os05g32140, LOC_Os05g32220, LOC_Os05g32230, LOC_Os05g32270, LOC_Os05g32310, LOC_Os05g32430, LOC_Os05g32474, LOC_Os05g32590, LOC_Os05g32670, LOC_Os05g32680, LOC_Os05g32820, LOC_Os05g33010, LOC_Os05g33030, LOC_Os05g33040, LOC_Os05g33100,
LOC_Os05g33160, LOC_Os05g33210, LOC_Os05g33240, LOC_Os05g33260, LOC_Os05g33270, LOC_Os05g33290, LOC_Os05g33300, LOC_Os05g33360, LOC_Os05g33380, LOC_Os05g33510, LOC_Os05g33520, LOC_Os05g33550, LOC_Os05g33570, LOC_Os05g33620, LOC_Os05g33930, LOC_Os05g33960, LOC_Os05g34070, LOC_Os05g34110, LOC_Os05g34180, LOC_Os05g34470, LOC_Os05g34480, LOC_Os05g34630, LOC_Os05g34670, LOC_Os05g34720, LOC_Os05g34760,
LOC_Os05g34770, LOC_Os05g34880, LOC_Os05g34980, LOC_Os05g35060, LOC_Os05g35240, LOC_Os05g35440, LOC_Os05g35480, LOC_Os05g35520, LOC_Os05g35540, LOC_Os05g35650, LOC_Os05g35710, LOC_Os05g35800, LOC_Os05g36120, LOC_Os05g36140, LOC_Os05g36190, LOC_Os05g36260.1, LOC_Os05g36270, LOC_Os05g36280, LOC_Os05g36290, LOC_Os05g36340, LOC_Os05g36350, LOC_Os05g37060, LOC_Os05g37140, LOC_Os05g37160, LOC_Os05g37200,
LOC_Os05g37330, LOC_Os05g37390, LOC_Os05g37400, LOC_Os05g37820, LOC_Os05g37830, LOC_Os05g37910, LOC_Os05g37950, LOC_Os05g37970.1, LOC_Os05g37980, LOC_Os05g38170, LOC_Os05g38264, LOC_Os05g38290, LOC_Os05g38320, LOC_Os05g38330, LOC_Os05g38370, LOC_Os05g38480, LOC_Os05g38520, LOC_Os05g38550, LOC_Os05g38580, LOC_Os05g38630, LOC_Os05g38640, LOC_Os05g38660, LOC_Os05g38660.1, LOC_Os05g38690, LOC_Os05g38820,
LOC_Os05g39054, LOC_Os05g39060, LOC_Os05g39080, LOC_Os05g39390, LOC_Os05g39580, LOC_Os05g39650, LOC_Os05g39670, LOC_Os05g39850, LOC_Os05g40260, LOC_Os05g40290, LOC_Os05g40300, LOC_Os05g40420, LOC_Os05g40630, LOC_Os05g40770, LOC_Os05g40780, LOC_Os05g40820, LOC_Os05g40950, LOC_Os05g41010, LOC_Os05g41030, LOC_Os05g41060, LOC_Os05g41110, LOC_Os05g41180, LOC_Os05g41190, LOC_Os05g41210, LOC_Os05g41440,
LOC_Os05g41450, LOC_Os05g41460, LOC_Os05g41620, LOC_Os05g41640, LOC_Os05g41780, LOC_Os05g41900, LOC_Os05g41910, LOC_Os05g42110, LOC_Os05g42140, LOC_Os05g42190, LOC_Os05g42330, LOC_Os05g43040, LOC_Os05g43174, LOC_Os05g43230, LOC_Os05g43245, LOC_Os05g43252, LOC_Os05g43310, LOC_Os05g43360, LOC_Os05g43450, LOC_Os05g43460, LOC_Os05g43540, LOC_Os05g43640, LOC_Os05g43650, LOC_Os05g43680, LOC_Os05g43690,
LOC_Os05g43770, LOC_Os05g43794, LOC_Os05g43820, LOC_Os05g43830, LOC_Os05g44070, LOC_Os05g44160, LOC_Os05g44170, LOC_Os05g44600, LOC_Os05g44760, LOC_Os05g44810, LOC_Os05g45030, LOC_Os05g45070, LOC_Os05g45100, LOC_Os05g45210, LOC_Os05g45220, LOC_Os05g45270, LOC_Os05g45310, LOC_Os05g45350, LOC_Os05g45400, LOC_Os05g45590, LOC_Os05g45660, LOC_Os05g45710, LOC_Os05g45730, LOC_Os05g45770, LOC_Os05g45880,
LOC_Os05g45910, LOC_Os05g45930, LOC_Os05g45950, LOC_Os05g46270, LOC_Os05g46280, LOC_Os05g46290, LOC_Os05g46360, LOC_Os05g46430, LOC_Os05g46450, LOC_Os05g46460, LOC_Os05g46490, LOC_Os05g46560, LOC_Os05g46570, LOC_Os05g46580, LOC_Os05g46720, LOC_Os05g46780, LOC_Os05g46830, LOC_Os05g46840, LOC_Os05g46845, LOC_Os05g46950, LOC_Os05g47442, LOC_Os05g47446.1, LOC_Os05g47510, LOC_Os05g47530, LOC_Os05g47540,
LOC_Os05g47730, LOC_Os05g47890, LOC_Os05g47930, LOC_Os05g48010, LOC_Os05g48020, LOC_Os05g48030, LOC_Os05g48070, LOC_Os05g48150, LOC_Os05g48160, LOC_Os05g48220, LOC_Os05g48270, LOC_Os05g48290, LOC_Os05g48310, LOC_Os05g48320, LOC_Os05g48410, LOC_Os05g48450, LOC_Os05g48620, LOC_Os05g48630, LOC_Os05g48690, LOC_Os05g48750, LOC_Os05g48880, LOC_Os05g48890, LOC_Os05g48900, LOC_Os05g48930, LOC_Os05g48960,
LOC_Os05g48980, LOC_Os05g49030, LOC_Os05g49060, LOC_Os05g49080, LOC_Os05g49100, LOC_Os05g49140, LOC_Os05g49150, LOC_Os05g49160, LOC_Os05g49170, LOC_Os05g49200, LOC_Os05g49320, LOC_Os05g49350, LOC_Os05g49380, LOC_Os05g49410, LOC_Os05g49420, LOC_Os05g49470, LOC_Os05g49610, LOC_Os05g49650, LOC_Os05g49800, LOC_Os05g49860, LOC_Os05g49880, LOC_Os05g49920, LOC_Os05g50190, LOC_Os05g50250, LOC_Os05g50290,
LOC_Os05g50370, LOC_Os05g50380, LOC_Os05g50510, LOC_Os05g50550, LOC_Os05g50580, LOC_Os05g50600, LOC_Os05g50610, LOC_Os05g50624, LOC_Os05g50654, LOC_Os05g50654.1, LOC_Os05g50710, LOC_Os05g50710.1, LOC_Os05g50800, LOC_Os05g50890, LOC_Os05g50960, LOC_Os05g51000, LOC_Os05g51180, LOC_Os05g51450, LOC_Os05g51520, LOC_Os05g51530, LOC_Os05g51540, LOC_Os05g51560, LOC_Os05g51640, LOC_Os05g51670, LOC_Os05g51700,
LOC_Os05g51754, LOC_Os05g51830, LOC_Os06g01180, LOC_Os06g01200, LOC_Os06g01210, LOC_Os06g01320, LOC_Os06g01370, LOC_Os06g01410, LOC_Os06g01500, LOC_Os06g01700, LOC_Os06g01770, LOC_Os06g01850, LOC_Os06g01990, LOC_Os06g02028, LOC_Os06g02200, LOC_Os06g02220, LOC_Os06g02380, LOC_Os06g02420, LOC_Os06g02420.1, LOC_Os06g02440, LOC_Os06g02480, LOC_Os06g02510, LOC_Os06g02550, LOC_Os06g02560, LOC_Os06g02600,
LOC_Os06g03486, LOC_Os06g03514, LOC_Os06g03520, LOC_Os06g03580, LOC_Os06g03640, LOC_Os06g03660, LOC_Os06g03670, LOC_Os06g03720, LOC_Os06g03750, LOC_Os06g03790, LOC_Os06g03810, LOC_Os06g03850, LOC_Os06g03860, LOC_Os06g03910, LOC_Os06g03920, LOC_Os06g03940, LOC_Os06g04140, LOC_Os06g04190, LOC_Os06g04220, LOC_Os06g04230, LOC_Os06g04240, LOC_Os06g04280, LOC_Os06g04290, LOC_Os06g04330, LOC_Os06g04500,
LOC_Os06g04530, LOC_Os06g04580, LOC_Os06g04600, LOC_Os06g04610, LOC_Os06g04620, LOC_Os06g04650, LOC_Os06g04660, LOC_Os06g04699, LOC_Os06g04800, LOC_Os06g04820, LOC_Os06g04920, LOC_Os06g05000, LOC_Os06g05010, LOC_Os06g05080, LOC_Os06g05120, LOC_Os06g05190, LOC_Os06g05350, LOC_Os06g05390, LOC_Os06g05420, LOC_Os06g05430, LOC_Os06g05430.1, LOC_Os06g05440, LOC_Os06g05480, LOC_Os06g05510, LOC_Os06g05520,
LOC_Os06g05650, LOC_Os06g05660, LOC_Os06g05670, LOC_Os06g05700, LOC_Os06g05720, LOC_Os06g05740, LOC_Os06g05804, LOC_Os06g05860, LOC_Os06g05880, LOC_Os06g05890, LOC_Os06g05910, LOC_Os06g06030, LOC_Os06g06115, LOC_Os06g06180, LOC_Os06g06190, LOC_Os06g06250, LOC_Os06g06330, LOC_Os06g06360, LOC_Os06g06410, LOC_Os06g06420, LOC_Os06g06460, LOC_Os06g06720, LOC_Os06g06730, LOC_Os06g06780, LOC_Os06g06820,
LOC_Os06g06880, LOC_Os06g06900, LOC_Os06g07040, LOC_Os06g07040.1, LOC_Os06g07120, LOC_Os06g07140, LOC_Os06g07210, LOC_Os06g07480, LOC_Os06g07540, LOC_Os06g07560, LOC_Os06g07580, LOC_Os06g07600, LOC_Os06g07630, LOC_Os06g07760, LOC_Os06g07780, LOC_Os06g07969, LOC_Os06g08080, LOC_Os06g08180, LOC_Os06g08290, LOC_Os06g08300, LOC_Os06g08470, LOC_Os06g08510, LOC_Os06g08530, LOC_Os06g08670, LOC_Os06g08720,
LOC_Os06g08770, LOC_Os06g08860, LOC_Os06g09610, LOC_Os06g09630, LOC_Os06g09679, LOC_Os06g09820, LOC_Os06g09850, LOC_Os06g09910, LOC_Os06g10050, LOC_Os06g10100, LOC_Os06g10200, LOC_Os06g10280, LOC_Os06g10410, LOC_Os06g10520, LOC_Os06g10610, LOC_Os06g10650, LOC_Os06g10660, LOC_Os06g10760, LOC_Os06g10770, LOC_Os06g10810, LOC_Os06g10890, LOC_Os06g11030, LOC_Os06g11040, LOC_Os06g11060, LOC_Os06g11180,
LOC_Os06g11190, LOC_Os06g11290, LOC_Os06g11310, LOC_Os06g11320, LOC_Os06g11370, LOC_Os06g11400, LOC_Os06g11510, LOC_Os06g11620, LOC_Os06g11660, LOC_Os06g11800, LOC_Os06g11940, LOC_Os06g12020, LOC_Os06g12030, LOC_Os06g12040, LOC_Os06g12050, LOC_Os06g12110, LOC_Os06g12150, LOC_Os06g12220, LOC_Os06g12280, LOC_Os06g12560, LOC_Os06g12600, LOC_Os06g12630, LOC_Os06g12990, LOC_Os06g13070, LOC_Os06g13100,
LOC_Os06g13190, LOC_Os06g13230, LOC_Os06g13600, LOC_Os06g13650, LOC_Os06g13680, LOC_Os06g13830, LOC_Os06g14040, LOC_Os06g14370, LOC_Os06g14420, LOC_Os06g14460, LOC_Os06g14490, LOC_Os06g14510, LOC_Os06g14530, LOC_Os06g14550, LOC_Os06g14620, LOC_Os06g15360, LOC_Os06g15370, LOC_Os06g15390, LOC_Os06g15400, LOC_Os06g15420, LOC_Os06g15990, LOC_Os06g16030, LOC_Os06g16260, LOC_Os06g16270, LOC_Os06g16290,
LOC_Os06g16919, LOC_Os06g17440, LOC_Os06g18000, LOC_Os06g19480, LOC_Os06g19620, LOC_Os06g19640, LOC_Os06g19650, LOC_Os06g19660, LOC_Os06g19690, LOC_Os06g19750, LOC_Os06g19980, LOC_Os06g20200, LOC_Os06g20320, LOC_Os06g20400, LOC_Os06g20620, LOC_Os06g21340, LOC_Os06g21390, LOC_Os06g21410, LOC_Os06g21480, LOC_Os06g21560, LOC_Os06g21590, LOC_Os06g21980, LOC_Os06g22030, LOC_Os06g22060, LOC_Os06g22070,
LOC_Os06g22080, LOC_Os06g22150, LOC_Os06g22654, LOC_Os06g22660, LOC_Os06g22690, LOC_Os06g22870, LOC_Os06g23160, LOC_Os06g23210, LOC_Os06g23430, LOC_Os06g23440, LOC_Os06g23684, LOC_Os06g24730, LOC_Os06g25294, LOC_Os06g26234, LOC_Os06g27560, LOC_Os06g27830, LOC_Os06g27970, LOC_Os06g28480, LOC_Os06g28524, LOC_Os06g28950, LOC_Os06g28970, LOC_Os06g29120, LOC_Os06g29180, LOC_Os06g29310, LOC_Os06g29430,
LOC_Os06g29650, LOC_Os06g29804, LOC_Os06g30020, LOC_Os06g30030, LOC_Os06g30380, LOC_Os06g30820, LOC_Os06g31210, LOC_Os06g33200, LOC_Os06g33340, LOC_Os06g33880, LOC_Os06g33904, LOC_Os06g33930, LOC_Os06g33970, LOC_Os06g34040, LOC_Os06g34120, LOC_Os06g34660, LOC_Os06g34690, LOC_Os06g34710, LOC_Os06g34790, LOC_Os06g34830, LOC_Os06g35200, LOC_Os06g35520, LOC_Os06g35530, LOC_Os06g35730, LOC_Os06g35814,
LOC_Os06g35900, LOC_Os06g35970, LOC_Os06g36050, LOC_Os06g36160, LOC_Os06g36220, LOC_Os06g36380, LOC_Os06g36390, LOC_Os06g36400, LOC_Os06g36490, LOC_Os06g36560, LOC_Os06g36590, LOC_Os06g36700, LOC_Os06g36940, LOC_Os06g37070, LOC_Os06g37160, LOC_Os06g37180, LOC_Os06g37420, LOC_Os06g37440, LOC_Os06g37510, LOC_Os06g37560.1, LOC_Os06g37610, LOC_Os06g38056, LOC_Os06g38210, LOC_Os06g38960, LOC_Os06g39140,
LOC_Os06g39230, LOC_Os06g39344, LOC_Os06g39590, LOC_Os06g39624, LOC_Os06g39690, LOC_Os06g39708, LOC_Os06g39875.1, LOC_Os06g39906, LOC_Os06g39912, LOC_Os06g40040, LOC_Os06g40060, LOC_Os06g40080, LOC_Os06g40090, LOC_Os06g40110, LOC_Os06g40170, LOC_Os06g40190, LOC_Os06g40200, LOC_Os06g40450, LOC_Os06g40500, LOC_Os06g40609, LOC_Os06g40650, LOC_Os06g40720, LOC_Os06g40840, LOC_Os06g40940, LOC_Os06g41010,
LOC_Os06g41110, LOC_Os06g41120, LOC_Os06g41390, LOC_Os06g41700, LOC_Os06g41810, LOC_Os06g41840, LOC_Os06g41990, LOC_Os06g42000, LOC_Os06g42060, LOC_Os06g42660, LOC_Os06g42790, LOC_Os06g42810, LOC_Os06g43030, LOC_Os06g43044, LOC_Os06g43130, LOC_Os06g43140, LOC_Os06g43180, LOC_Os06g43190, LOC_Os06g43270, LOC_Os06g43430, LOC_Os06g43570, LOC_Os06g43600, LOC_Os06g43650, LOC_Os06g43710, LOC_Os06g43790,
LOC_Os06g43810, LOC_Os06g43850, LOC_Os06g43900, LOC_Os06g43930, LOC_Os06g44010, LOC_Os06g44034, LOC_Os06g44080, LOC_Os06g44210, LOC_Os06g44230, LOC_Os06g44250, LOC_Os06g44460, LOC_Os06g44620, LOC_Os06g44750, LOC_Os06g44840, LOC_Os06g44910, LOC_Os06g45000, LOC_Os06g45020, LOC_Os06g45070, LOC_Os06g45140, LOC_Os06g45310, LOC_Os06g45340, LOC_Os06g45350, LOC_Os06g45390, LOC_Os06g45440, LOC_Os06g45480,
LOC_Os06g45510, LOC_Os06g45610, LOC_Os06g45660, LOC_Os06g45670, LOC_Os06g45850, LOC_Os06g45890, LOC_Os06g45990, LOC_Os06g46000, LOC_Os06g46065, LOC_Os06g46340, LOC_Os06g46390, LOC_Os06g46410, LOC_Os06g46500, LOC_Os06g46700, LOC_Os06g46770, LOC_Os06g46820, LOC_Os06g46900, LOC_Os06g46930, LOC_Os06g46950, LOC_Os06g46970.1, LOC_Os06g46980, LOC_Os06g47200, LOC_Os06g47220, LOC_Os06g47220.1, LOC_Os06g47230,
LOC_Os06g47239, LOC_Os06g47290, LOC_Os06g47300, LOC_Os06g47310, LOC_Os06g47320, LOC_Os06g47544, LOC_Os06g47600, LOC_Os06g47620, LOC_Os06g47650, LOC_Os06g47860, LOC_Os06g47940, LOC_Os06g47970, LOC_Os06g48040, LOC_Os06g48060, LOC_Os06g48160, LOC_Os06g48160.1, LOC_Os06g48200, LOC_Os06g48230, LOC_Os06g48590, LOC_Os06g48600, LOC_Os06g48749, LOC_Os06g48750, LOC_Os06g48780, LOC_Os06g48960, LOC_Os06g49100,
LOC_Os06g49160, LOC_Os06g49320, LOC_Os06g49480, LOC_Os06g49490, LOC_Os06g49520, LOC_Os06g49680, LOC_Os06g49690, LOC_Os06g49770, LOC_Os06g49790, LOC_Os06g49980, LOC_Os06g50000, LOC_Os06g50040, LOC_Os06g50120, LOC_Os06g50146, LOC_Os06g50154, LOC_Os06g50230, LOC_Os06g50300, LOC_Os06g50330, LOC_Os06g50350, LOC_Os06g50870, LOC_Os06g50880, LOC_Os06g50920, LOC_Os06g50950, LOC_Os06g50970, LOC_Os06g51060,
LOC_Os06g51110, LOC_Os06g51150, LOC_Os06g51320, LOC_Os06g51410, LOC_Os06g51420, LOC_Os06g51470, LOC_Os06g51530, LOC_Os07g01060, LOC_Os07g01090, LOC_Os07g01114, LOC_Os07g01150, LOC_Os07g01250, LOC_Os07g01320, LOC_Os07g01490, LOC_Os07g01560, LOC_Os07g01710, LOC_Os07g01720, LOC_Os07g01870, LOC_Os07g01904, LOC_Os07g01910, LOC_Os07g01930, LOC_Os07g01950, LOC_Os07g01990, LOC_Os07g02210, LOC_Os07g02250,
LOC_Os07g02260, LOC_Os07g02360, LOC_Os07g02460, LOC_Os07g02810, LOC_Os07g02810.1, LOC_Os07g02850, LOC_Os07g03070, LOC_Os07g03130, LOC_Os07g03230, LOC_Os07g03589, LOC_Os07g03820, LOC_Os07g04200, LOC_Os07g04240, LOC_Os07g04690, LOC_Os07g04840, LOC_Os07g04860, LOC_Os07g05400, LOC_Os07g05480, LOC_Os07g05570, LOC_Os07g05580, LOC_Os07g05700, LOC_Os07g05950, LOC_Os07g06060, LOC_Os07g06090, LOC_Os07g06440,
LOC_Os07g06550, LOC_Os07g06590, LOC_Os07g06660, LOC_Os07g06820, LOC_Os07g06830, LOC_Os07g06880, LOC_Os07g06890, LOC_Os07g06990, LOC_Os07g07000, LOC_Os07g07010, LOC_Os07g07020, LOC_Os07g07040, LOC_Os07g07080, LOC_Os07g07240, LOC_Os07g07280, LOC_Os07g07320, LOC_Os07g07410, LOC_Os07g07470, LOC_Os07g07490, LOC_Os07g07540, LOC_Os07g07610, LOC_Os07g07646, LOC_Os07g07670, LOC_Os07g07690, LOC_Os07g07709,
LOC_Os07g07890, LOC_Os07g07930.1, LOC_Os07g08170, LOC_Os07g08190, LOC_Os07g08330, LOC_Os07g08340, LOC_Os07g08410, LOC_Os07g08660, LOC_Os07g08710, LOC_Os07g08770, LOC_Os07g08790, LOC_Os07g08820, LOC_Os07g08880, LOC_Os07g08960, LOC_Os07g09060, LOC_Os07g09140, LOC_Os07g09150, LOC_Os07g09330, LOC_Os07g09394, LOC_Os07g09450, LOC_Os07g09600, LOC_Os07g09630, LOC_Os07g09970, LOC_Os07g09970.1, LOC_Os07g10110,
LOC_Os07g10250, LOC_Os07g10256, LOC_Os07g10300, LOC_Os07g10460, LOC_Os07g10490, LOC_Os07g10600, LOC_Os07g10720, LOC_Os07g10770, LOC_Os07g10830, LOC_Os07g11010, LOC_Os07g11290, LOC_Os07g12110, LOC_Os07g12200, LOC_Os07g12250, LOC_Os07g12340, LOC_Os07g12390, LOC_Os07g12490, LOC_Os07g12630, LOC_Os07g12640, LOC_Os07g12650, LOC_Os07g12730, LOC_Os07g12770, LOC_Os07g12890, LOC_Os07g12910, LOC_Os07g13270,
LOC_Os07g13520, LOC_Os07g13810, LOC_Os07g13834, LOC_Os07g13890, LOC_Os07g13950, LOC_Os07g13969, LOC_Os07g14150, LOC_Os07g14270, LOC_Os07g14350, LOC_Os07g14540, LOC_Os07g14910, LOC_Os07g15440, LOC_Os07g15490, LOC_Os07g15600, LOC_Os07g15670, LOC_Os07g15880, LOC_Os07g15959, LOC_Os07g16040, LOC_Os07g16364, LOC_Os07g16950, LOC_Os07g16970, LOC_Os07g17130, LOC_Os07g17560, LOC_Os07g18930, LOC_Os07g19030,
LOC_Os07g19060, LOC_Os07g19070, LOC_Os07g19190, LOC_Os07g19444, LOC_Os07g19460, LOC_Os07g20100, LOC_Os07g20410, LOC_Os07g20544, LOC_Os07g20580, LOC_Os07g22350, LOC_Os07g22400, LOC_Os07g22504, LOC_Os07g22510, LOC_Os07g22600, LOC_Os07g22710, LOC_Os07g22720, LOC_Os07g22840, LOC_Os07g22930, LOC_Os07g22950, LOC_Os07g23200, LOC_Os07g23244, LOC_Os07g23520, LOC_Os07g23570, LOC_Os07g23880, LOC_Os07g23970,
LOC_Os07g25150, LOC_Os07g25420, LOC_Os07g25430, LOC_Os07g26000, LOC_Os07g26690, LOC_Os07g26700, LOC_Os07g26744, LOC_Os07g26930, LOC_Os07g26940, LOC_Os07g26974, LOC_Os07g27150, LOC_Os07g27430, LOC_Os07g27790, LOC_Os07g27810, LOC_Os07g27870, LOC_Os07g27930, LOC_Os07g27960, LOC_Os07g28280, LOC_Os07g28400, LOC_Os07g28430, LOC_Os07g28460, LOC_Os07g28610, LOC_Os07g28644, LOC_Os07g29190, LOC_Os07g29220,
LOC_Os07g29240, LOC_Os07g29290, LOC_Os07g29320, LOC_Os07g29390, LOC_Os07g29410, LOC_Os07g29420, LOC_Os07g29450, LOC_Os07g29600, LOC_Os07g29620, LOC_Os07g29630, LOC_Os07g30110, LOC_Os07g30170, LOC_Os07g30220, LOC_Os07g30790, LOC_Os07g30800, LOC_Os07g30810, LOC_Os07g30820, LOC_Os07g30840, LOC_Os07g30970, LOC_Os07g30980, LOC_Os07g31130, LOC_Os07g31270, LOC_Os07g31300, LOC_Os07g31400, LOC_Os07g31420,
LOC_Os07g31450, LOC_Os07g31490, LOC_Os07g31500, LOC_Os07g31690, LOC_Os07g31720, LOC_Os07g31720.1, LOC_Os07g32230, LOC_Os07g32380, LOC_Os07g32460, LOC_Os07g32480, LOC_Os07g32510, LOC_Os07g32560, LOC_Os07g32650, LOC_Os07g32660, LOC_Os07g32710, LOC_Os07g32730, LOC_Os07g32880, LOC_Os07g33240, LOC_Os07g33270, LOC_Os07g33280, LOC_Os07g33650, LOC_Os07g33660, LOC_Os07g33670, LOC_Os07g33680, LOC_Os07g33860,
LOC_Os07g33898, LOC_Os07g33997, LOC_Os07g34390, LOC_Os07g34570, LOC_Os07g34589, LOC_Os07g34690.1, LOC_Os07g34720.1, LOC_Os07g34730, LOC_Os07g34950, LOC_Os07g35140, LOC_Os07g36080, LOC_Os07g36090, LOC_Os07g36130, LOC_Os07g36190, LOC_Os07g36264, LOC_Os07g36390, LOC_Os07g36420, LOC_Os07g36470, LOC_Os07g36490, LOC_Os07g36930, LOC_Os07g36940, LOC_Os07g37030, LOC_Os07g37045, LOC_Os07g37220, LOC_Os07g37240,
LOC_Os07g37250, LOC_Os07g37270, LOC_Os07g37420, LOC_Os07g37454, LOC_Os07g37550, LOC_Os07g37570, LOC_Os07g37580, LOC_Os07g37620, LOC_Os07g37630, LOC_Os07g37740, LOC_Os07g37760, LOC_Os07g37830, LOC_Os07g38060, LOC_Os07g38110, LOC_Os07g38130, LOC_Os07g38140, LOC_Os07g38150, LOC_Os07g38170, LOC_Os07g38170.1, LOC_Os07g38230, LOC_Os07g38240, LOC_Os07g38290, LOC_Os07g38290.1, LOC_Os07g38300, LOC_Os07g38390,
LOC_Os07g38540, LOC_Os07g38600, LOC_Os07g38730, LOC_Os07g38760, LOC_Os07g38830, LOC_Os07g38840, LOC_Os07g38960, LOC_Os07g39010, LOC_Os07g39070, LOC_Os07g39210, LOC_Os07g39220, LOC_Os07g39270, LOC_Os07g39470, LOC_Os07g39480, LOC_Os07g39520, LOC_Os07g39630, LOC_Os07g39710, LOC_Os07g39750, LOC_Os07g39810, LOC_Os07g39860, LOC_Os07g39880, LOC_Os07g39980, LOC_Os07g40000, LOC_Os07g40000.1, LOC_Os07g40030,
LOC_Os07g40150, LOC_Os07g40240, LOC_Os07g40240.1, LOC_Os07g40250, LOC_Os07g40270, LOC_Os07g40460, LOC_Os07g40580, LOC_Os07g40700, LOC_Os07g40710, LOC_Os07g40750, LOC_Os07g40770, LOC_Os07g40910, LOC_Os07g40930, LOC_Os07g40940, LOC_Os07g41070, LOC_Os07g41180, LOC_Os07g41190, LOC_Os07g41360, LOC_Os07g41370, LOC_Os07g41570, LOC_Os07g41580, LOC_Os07g41590, LOC_Os07g41600, LOC_Os07g41710, LOC_Os07g41750,
LOC_Os07g41790, LOC_Os07g41810, LOC_Os07g41900, LOC_Os07g42170, LOC_Os07g42250, LOC_Os07g42260, LOC_Os07g42280, LOC_Os07g42300, LOC_Os07g42395, LOC_Os07g42450, LOC_Os07g42600, LOC_Os07g42640, LOC_Os07g42740, LOC_Os07g42910, LOC_Os07g42950, LOC_Os07g43020, LOC_Os07g43030, LOC_Os07g43060, LOC_Os07g43310, LOC_Os07g43322, LOC_Os07g43390, LOC_Os07g43470, LOC_Os07g43730, LOC_Os07g43800, LOC_Os07g43800.1,
LOC_Os07g43810, LOC_Os07g43890, LOC_Os07g43925, LOC_Os07g43990, LOC_Os07g44004, LOC_Os07g44040, LOC_Os07g44060, LOC_Os07g44070, LOC_Os07g44180, LOC_Os07g44190, LOC_Os07g44310, LOC_Os07g44350, LOC_Os07g44450, LOC_Os07g44610, LOC_Os07g44620, LOC_Os07g44630, LOC_Os07g44650, LOC_Os07g44660, LOC_Os07g44730, LOC_Os07g44740, LOC_Os07g44744, LOC_Os07g44780, LOC_Os07g44790, LOC_Os07g44840, LOC_Os07g44940,
LOC_Os07g44970, LOC_Os07g45000, LOC_Os07g45060, LOC_Os07g45090, LOC_Os07g45100.1, LOC_Os07g45194, LOC_Os07g45320, LOC_Os07g46039, LOC_Os07g46170, LOC_Os07g46180, LOC_Os07g46340, LOC_Os07g46410, LOC_Os07g46440, LOC_Os07g46480, LOC_Os07g46500, LOC_Os07g46540, LOC_Os07g46560, LOC_Os07g46570, LOC_Os07g46610, LOC_Os07g46660, LOC_Os07g46670, LOC_Os07g46710, LOC_Os07g46750, LOC_Os07g46790, LOC_Os07g46852
